Organism: Homo sapiens
Source: Harmonizome dataset TISSUES Text-mining Tissue Protein Expression Evidence Scores
Set type: tissue
Association: protein-tissue associations from automated text-mining of biomedical literature
Measurement: association by text-mining

Genes (152):
PPFIBP2, ZSCAN18, NAE1, SPRR2A, TNFRSF10A, TNFSF10, KRT19, UBE2M, UBA3, GOPC, CASP3, AMBRA1, PTGS2, TP53, BAX, CCL15, COPS5, EGFR, CDKN1B, BCL2L1, NEK8, GGA3, MIR25, WNT2, CASP8,
FASLG, SSX4, SSX4B, SCG3, MET, SHC2, STK3, DCXR, SCGB2A1, IFT88, IL6, HAVCR1, NUPR1, RRM2B, AKT1, STK26, TFF1, CDK2, PARP1, DCK, GRN, LAMB3, MIR21, MAGEA3, ANXA5,
MUC1, SSTR2, CDO1, STYK1, SMO, ICOSLG, MGAT5, VEGFC, WNT3, EZH2, CCN3, DCLK1, CASP7, SCTR, PPP1R15A, EBAG9, PBK, CD274, HRH4, CASP4, BCL2, TNF, NOS2, ASPH, AFP,
SLC7A5, CALM3, ROS1, CALM2, CALM1, SEMG1, CDH1, RPS6KA1, BBC3, RECK, MAPK3, PRDX1, CASP10, FLOT1, LGALS3, ASXL1, PDCD4, DMBT1, HGF, CCND1, HPD, NAT1, CFLAR, LCN2, RAP1A,
DEFB1, TGFBR2, PRDX2, CASP9, ANXA4, LGALS1, TCF4, SMAD4, IGF1R, HDAC6, HRH3, KRAS, AHCY, XIAP, KRT20, TNFRSF10B, SOX17, CEACAM6, TERT, BIRC5, UBE2S, CFTR, EIF4E, CLDN3, OGG1,
SLC25A16, TFF2, ETS1, AHR, TFF3, GGT2P, CDK5, EIF2AK3, IFNA1, CXCL12, GGT1, TJP1, GUCY2C, NPR1, GSTA3, GSTA4, GSTA2, GSTA1, TNFRSF1A, MAPK8, ALPG, ALPL, ALPP, SERPINE1, CXCL8,
FTL, FTH1

Set: cholangiocarcinoma cell line
